Organism: Rattus norvegicus
Source: Gene Ontology annotations
Aspect: cellular component
Evidence codes: IEA electronic annotation; ISO sequence orthology

Genes annotated directly: located in, IEA; ISO (4):
Spink5, Klk7, Klk5, Abca12

GO term: epidermal lamellar body
A specialized secretory organelle found in keratinocytes and involved in the formation of an impermeable, lipid-containing membrane that serves as a water barrier and is required for correct skin barrier function.
Identifier: GO:0097209
Parent terms: is a lamellar body
Child terms with annotated genes: epidermal lamellar body membrane (1)
